# Colon - Sigmoid Female 70-79

Organism: Homo sapiens
Source: Enrichr library GTEx Tissues V8 2023
Set type: genes expressed above or below average in a tissue or tissue sample
Resource: https://gtexportal.org/home/

Up-regulated or higher (100):
ABCC4 PTTG2 NPY4R SPOP NKX3-2 NKX2-3 FXYD6 ATF4 ZNF219 CCDC69 HOXB2 COMMD6 TAB2 GLP2R EML1 HOXA13 PDZRN4 GJC1 CC2D2A PBX3 CDK8 HOXD10 RNF150 PTGFRN HAND2
DCP1B CAB39L CHRM2 CACNA1C MID1 NME4 GREM2 ANKFY1 TIPE1 PLEKHO1 FOXP2 LIMS2 RGS10 HAND1 MAB21L2 KLHL23 SYNM SEMA3A FOXF1 HOXB3 FZD7 PTGS1 ROR2 KLHL5 KIZ
BMP3 RAB23 KCNMA1 PDZRN3 ADAM33 SMTN PHOX2B RASSF3 PDE9A SYDE2 TSPAN11 STON1 PGM5 BAG2 PLA2G2C TACR2 TSPAN2 THAP8 NXN KCNH2 ATP2B4 MYH11 HOXD13 LRRC3 ZNF511
CACNA1H METTL24 NTSR1 DIP2C SAXO6 ZEB1 RAP1A TBC1D1 GFRA1 HOXB4 TGFB1I1 BCHE HOXD11 ZNF232 PNCK XK NT5DC3 BRS3 STON1-GTF2A1L COL24A1 BTC ACTG2 KCNQ4 MYLK ENOX1
